Organism: Homo sapiens
Source: miEAA, NPInter mature

microRNAs (65):
- hsa-miR-27a-3p
- hsa-miR-543
- hsa-miR-520e-3p
- hsa-miR-331-3p
- hsa-miR-125b-2-3p
- hsa-miR-548b-3p
- hsa-miR-30e-3p
- hsa-miR-3117-3p
- hsa-miR-520d-5p
- hsa-miR-4307
- hsa-miR-30a-3p
- hsa-miR-589-3p
- hsa-miR-488-3p
- hsa-miR-3666
- hsa-miR-372-3p
- hsa-miR-20b-3p
- hsa-miR-493-3p
- hsa-miR-302d-3p
- hsa-miR-582-3p
- hsa-miR-1286
- hsa-miR-4272
- hsa-miR-519d-3p
- hsa-miR-2116-3p
- hsa-miR-374b-3p
- hsa-miR-27b-3p
- hsa-miR-30c-1-3p
- hsa-miR-222-3p
- hsa-miR-106a-3p
- hsa-miR-532-3p
- hsa-miR-874-3p
- hsa-miR-513b-5p
- hsa-miR-1305
- hsa-miR-130a-3p
- hsa-miR-130b-3p
- hsa-miR-106b-3p
- hsa-miR-526b-3p
- hsa-miR-3129-5p
- hsa-miR-148a-3p
- hsa-miR-26b-3p
- hsa-miR-520a-5p
- hsa-miR-205-3p
- hsa-miR-454-3p
- hsa-miR-875-3p
- hsa-miR-936
- hsa-miR-4295
- hsa-miR-373-3p
- hsa-miR-150-3p
- hsa-miR-4274
- hsa-miR-124-3p
- hsa-miR-520c-3p
- hsa-miR-302e
- hsa-miR-1299
- hsa-miR-302b-3p
- hsa-miR-93-3p
- hsa-miR-520b-3p
- hsa-miR-892c-3p
- hsa-miR-33a-3p
- hsa-miR-199a-3p
- hsa-miR-495-3p
- hsa-miR-561-3p
- hsa-miR-30b-3p
- hsa-miR-302a-3p
- hsa-miR-301b-3p
- hsa-miR-199b-3p
- hsa-miR-301a-3p

microRNA set: DTWD1
